Organism: Homo sapiens
Source: Rat Genome Database disease ontology annotations
Evidence codes: IAGP association of genotype and phenotype; IEP expression pattern; IMP mutant phenotype; ISO sequence orthology; ISS sequence or structural similarity

Genes annotated directly (69):
- ABCA1 (ATP binding cassette subfamily A member 1): treatment, ISO PMID:29505790
- ACACA (acetyl-CoA carboxylase alpha): treatment, ISO PMID:28458350
- ACER3 (alkaline ceramidase 3): IEP PMID:31949129 | disease progression, ISO PMID:31949129 | treatment, ISO PMID:31949129
- ACTA2 (actin alpha 2, smooth muscle): ISO PMID:28100771
- ADIPOR2 (adiponectin receptor 2): ISO PMID:19763702 | susceptibility, ISO PMID:20606728 | treatment, ISO PMID:18666257; ISO PMID:20965162; ISO PMID:30131158
- ADRA2A (adrenoceptor alpha 2A): IEP PMID:30009772
- AKT1 (AKT serine/threonine kinase 1): treatment, ISO PMID:33865013
- APOA1 (apolipoprotein A1): treatment, IMP PMID:24793484; ISO PMID:30187493
- ATG12 (autophagy related 12): treatment, ISO PMID:34052187
- ATG5 (autophagy related 5): treatment, ISO PMID:34052187
- ATG7 (autophagy related 7): treatment, ISO PMID:34052187
- AZGP1 (alpha-2-glycoprotein 1, zinc-binding): treatment, ISO PMID:29608898
- BIRC3 (baculoviral IAP repeat containing 3): IEP PMID:29307797
- BNIP3L (BCL2 interacting protein 3 like): treatment, ISO PMID:34052187
- CCL2 (C-C motif chemokine ligand 2): IEP PMID:24429361; ISO PMID:24294355; ISO PMID:30369082 | susceptibility, ISO PMID:20606728
- CCL5 (C-C motif chemokine ligand 5): IEP PMID:27639593
- CD68 (CD68 molecule): IEP PMID:21635548 | disease progression, ISO PMID:24294355; ISO PMID:28951310 | severity, IEP PMID:31337151
- CHIT1 (chitinase 1): treatment, ISO PMID:40510344
- CLDN1 (claudin 1): IEP PMID:31189495
- COL1A1 (collagen type I alpha 1 chain): ameliorates, ISO PMID:28100771 | treatment, ISO PMID:33315911
- CPT1A (carnitine palmitoyltransferase 1A): treatment, ISO PMID:28458350
- CXCL10 (C-X-C motif chemokine ligand 10): IEP PMID:25048951 | severity, ISO PMID:25048951
- CYP27A1 (cytochrome P450 family 27 subfamily A member 1): IEP PMID:28774887
- CYP7A1 (cytochrome P450 family 7 subfamily A member 1): IEP PMID:28774887 | treatment, ISO PMID:30038487
- GPBAR1 (G protein-coupled bile acid receptor 1): treatment, ISO PMID:30038487
- HSPA5 (heat shock protein family A (Hsp70) member 5): disease progression, ISO PMID:28951310
- HTR2B (5-hydroxytryptamine receptor 2B): IAGP PMID:33081272
- ICAM1 (intercellular adhesion molecule 1): IEP PMID:21635548
- IDH2 (isocitrate dehydrogenase (NADP(+)) 2): ameliorates, ISO PMID:28415887
- IFNG (interferon gamma): ameliorates, ISO PMID:28100771
- IL10 (interleukin 10): IAGP PMID:28852433 | treatment, ISO PMID:31861497
- IL1B (interleukin 1 beta): ameliorates, ISO PMID:28100771
- IL6 (interleukin 6): IAGP PMID:28852433 | ameliorates, ISO PMID:28100771 | treatment, ISO PMID:31861497
- IRF5 (interferon regulatory factor 5): IEP PMID:27942586
- JAK2 (Janus kinase 2): ameliorates, ISO PMID:28100771
- KRT18 (keratin 18): IEP PMID:19333204; ISS from MouseDO | severity, IEP PMID:18995215; IEP PMID:19585618; IEP PMID:21993925; 2 more
- LEPR (leptin receptor): susceptibility, IAGP PMID:23278404
- MCL1 (MCL1 apoptosis regulator, BCL2 family member): ISO PMID:32015322
- MIR21 (microRNA 21): IEP PMID:26338827 | ameliorates, ISO PMID:26338827
- MIR221 (microRNA 221): disease progression, IEP PMID:22267590 | treatment, ISO PMID:30316865
- MIR222 (microRNA 222): disease progression, IEP PMID:22267590
- MIR223 (microRNA 223): IEP PMID:30964207; ISO PMID:30964207 | treatment, ISO PMID:31585800
- MLXIPL (MLX interacting protein like): treatment, ISO PMID:28458350
- MMP13 (matrix metallopeptidase 13): ISO PMID:24294355
- MMP9 (matrix metallopeptidase 9): ISO PMID:24294355
- MYD88 (MYD88 innate immune signal transduction adaptor): treatment, ISO PMID:25790822
- NFE2L2 (NFE2 like bZIP transcription factor 2): treatment, ISO PMID:25385666
- NFKB1 (nuclear factor kappa B subunit 1): treatment, ISO PMID:30038487
- NOX4 (NADPH oxidase 4): susceptibility, ISO PMID:20606728
- NR1H4 (nuclear receptor subfamily 1 group H member 4): IEP PMID:28774887 | treatment, ISO PMID:30038487
- PCK1 (phosphoenolpyruvate carboxykinase 1): treatment, ISO PMID:30038487
- PDGFRB (platelet derived growth factor receptor beta): treatment, ISO PMID:33315911
- PINK1 (PTEN induced kinase 1): treatment, ISO PMID:34052187
- PRKN (parkin RBR E3 ubiquitin protein ligase): treatment, ISO PMID:34052187
- RIPK3 (receptor interacting serine/threonine kinase 3): IEP PMID:21425308
- SCD (stearoyl-CoA desaturase): treatment, ISO PMID:28458350
- SERPINF1 (serpin family F member 1): IEP PMID:26121037 | treatment, IMP PMID:28365916
- SMAD4 (SMAD family member 4): IEP PMID:29696816; ISO PMID:29696816
- SOD1 (superoxide dismutase 1): susceptibility, ISO PMID:20606728
- SOD2 (superoxide dismutase 2): susceptibility, IAGP PMID:24649902; ISO PMID:20606728
- SREBF1 (sterol regulatory element binding transcription factor 1): treatment, ISO PMID:28458350; ISO PMID:30038487
- TIMP1 (TIMP metallopeptidase inhibitor 1): treatment, ISO PMID:33315911
- TLR2 (toll like receptor 2): ISO PMID:29482933
- TLR9 (toll like receptor 9): disease progression, ISO PMID:24650018
- TNF (tumor necrosis factor): ISO PMID:28100771 | susceptibility, ISO PMID:20606728
- TXNIP (thioredoxin interacting protein): ISO PMID:29482933
- UBD (ubiquitin like modifier D): IEP PMID:30009772
- ULK1 (unc-51 like autophagy activating kinase 1): treatment, ISO PMID:34052187
- VWF (von Willebrand factor): IEP PMID:16176196

Genes annotated directly: ISS from MouseDO (4):
- NWD1 (NACHT and WD repeat domain containing 1)
- KIF12 (kinesin family member 12)
- MC4R (melanocortin 4 receptor)
- AMFR (autocrine motility factor receptor)

Disease: metabolic dysfunction-associated steatohepatitis
A metabolic dysfunction-associated steatotic liver disease characterized by the presence of inflammation with hepatocyte injury such as ballooning, with or without fibrosis.
Identifier: DOID:0080547
Synonyms: MASH; NASH; non-alcoholic steatohepatitis; nonalcoholic steatohepatitis
Parent terms: is a metabolic dysfunction-associated steatotic liver disease
